Organism: Xenopus laevis
Source: Alliance of Genome Resources disease annotations
Evidence codes: IEA electronic annotation

Associated genes (2):
- mief2.L (mitochondrial elongation factor 2 L homeolog): implicated via orthology, IEA based on MIEF2 (Hsa)
- mief2.S (mitochondrial elongation factor 2 S homeolog): implicated via orthology, IEA based on MIEF2 (Hsa)

Disease: combined oxidative phosphorylation deficiency 49
A combined oxidative phosphorylation deficiency that has material basis in homozygous or compound heterozygous mutation in the MIEF2 gene on chromosome 17p11.2.
Identifier: DOID:0112110
Synonyms: COXPD49
Parent terms: is a autosomal recessive disease; is a combined oxidative phosphorylation deficiency
